Activin receptor type IIA (ACVR2A)
Therapeutic Target Database, clinical trial target

Gene: ACVR2A
Synonyms: Activin receptor type2A; Activin receptor type-2A; ACVR2; ACTRIIA; ACTR-IIA
Class: Kinase
EC number: EC 2.7.11.30
Function: Type II receptors phosphorylate and activate type I receptors which autophosphorylate, then bind and activate SMAD transcriptional regulators. Receptor for activin A, activin B and inhibin A. Mediates induction of adipogenesis by GDF6. On ligand binding, forms a receptor complex consisting of two type II and two type I transmembrane serine/threonine kinases.

Drugs by highest clinical status
Phase 3: BYM338 (inhibitor)
